adrenal gland development (GO:0030325)
Danio rerio, FishEnrichr library GO Biological Process 2018

Set type: genes annotated to a Gene Ontology biological process

Genes (11):
- etsrp (ETS1-related protein)
- fn1a (fibronectin 1a)
- foxc1a (forkhead box C1a)
- itga5 (integrin subunit alpha 5)
- mc2r (melanocortin 2 receptor)
- noto (notochord homeobox)
- nr5a1a (nuclear receptor subfamily 5, group A, member 1a)
- rbpja (recombination signal binding protein for immunoglobulin kappa J region a)
- rbpjb (recombination signal binding protein for immunoglobulin kappa J region b)
- tdgf1 (teratocarcinoma-derived growth factor 1)
- wt1a (WT1 transcription factor a)
